uroporphyrinogen-III synthase activity
Aspergillus nidulans FGSC A4, Gene Ontology annotations

Catalysis of the reaction: hydroxymethylbilane = H2O + uroporphyrinogen III.

Identifier: GO:0004852
Parent terms: is a hydro-lyase activity
Aspect: molecular function
Evidence codes: IBA biological aspect of ancestor; IEA electronic annotation

Genes annotated directly (1):
- ANIA_10455 (uroporphyrinogen-III synthase HEM4): enables, IBA; IEA
